Organism: Homo sapiens
Source: Harmonizome
curated annotations of genes with biological processes

PDE4A (cAMP catabolic process; The chemical reactions and pathways resulting in the breakdown of the nucleotide cAMP (cyclic AMP, adenosine 3',5'-cyclophosphate). (Gene Ontology, GO_0006198))
PARK7 (glyoxal metabolic process; The chemical reactions and pathways involving glyoxal. (Gene Ontology, GO_1903189))
IL17F, IL17RA, TRAF3IP2 (cellular response to interleukin-17)
NUDT16 (dITP metabolic process; The chemical reactions and pathways involving dITP (deoxyinosine triphosphate (2'-deoxyinosine 5'-triphosphate). dITP is a deoxyinosine phosphate compound having a triphosphate group at the 5'-position. (Gene Ontology, GO_0035862))
GGT1, LOC102724560, VSIG2 (cysteine biosynthetic process; The chemical reactions and pathways resulting in the formation of cysteine, 2-amino-3-mercaptopropanoic acid. (Gene Ontology, GO_0019344))
VPS28 (positive regulation of ubiquitin-dependent endocytosis; Any process that activates or increases the frequency, rate or extent of ubiquitin-dependent endocytosis. (Gene Ontology, GO_2000397))
NES (regulation of intermediate filament depolymerization; Any process that modulates the frequency, rate or extent of the disassembly of intermediate filaments by the removal of monomers from a filament. (Gene Ontology, GO_0030842))
DIS3, EXOSC10, EXOSC2, EXOSC3, ZCCHC7 (CUT catabolic process; The chemical reactions and pathways resulting in the breakdown of cryptic unstable transcripts (CUTs). (Gene Ontology, GO_0071034))
EDN1, HBA1, HBB, MINDY4 (nitric oxide transport; The directed movement of nitric oxide, nitrogen monoxide, into, out of or within a cell, or between cells, by means of some agent such as a transporter or pore. (Gene Ontology, GO_0030185))
VSIR (positive regulation of collagen catabolic process)
SFRP2 (negative regulation of dermatome development; Any process that decreases the rate, frequency, or extent of the progression of the dermatome over time, from its initial formation to the mature structure. The dermatome is the portion of a somite that will form skin. (Gene Ontology, GO_0061185))
BIRC2, FANCM, PDCD6, PEF1, UBB (positive regulation of protein monoubiquitination; Any process that activates or increases the frequency, rate or extent of protein monoubiquitination. (Gene Ontology, GO_1902527))
AIDA (determination of ventral identity)
SLC6A14, SLC6A20, SLC6A5, SLC6A7, SLC6A9 (glycine import across plasma membrane)
SPHK1 (regulation of endosomal vesicle fusion)
SUPV3L1 (mitochondrial ncRNA surveillance; The set of processes involved in identifying and degrading defective or aberrant non-coding RNA transcripts (ncRNAs) within the mitochondrion. (Gene Ontology, GO_0035945))
ACVR1, GATA5, TGFB2, TGFBR2 (endocardial cushion fusion)
FHIT (diadenosine triphosphate catabolic process)
LRP2, SLC19A1, SLC46A1 (folate import across plasma membrane)
CORIN, NLGN1, NLGN2, NLGN3, NRXN1, NRXN2 (postsynaptic membrane assembly; The aggregation, arrangement and bonding together of a set of components to form a postsynaptic membrane, a specialized area of membrane facing the presynaptic membrane on the tip of the nerve ending and separated from it by a minute cleft (the synaptic cleft). (Gene Ontology, GO_0097104))
B3GALT1, B3GALT2, B4GALT3, FA2H, GAL3ST1, UGT8 (galactosylceramide biosynthetic process; The chemical reactions and pathways resulting in the formation of galactosylceramides, any compound formed by the replacement of the glycosidic hydroxyl group of a cyclic form of galactose by a ceramide group. (Gene Ontology, GO_0006682))
ALDH1A2, ALDH1A3, DHRS9 (retinoic acid biosynthetic process; The chemical reactions and pathways resulting in the biosynthesis of retinoic acid, one of the three components that makes up vitamin A. (Gene Ontology, GO_0002138))
SLC11A2, SLC41A2 (nickel cation transport; The directed movement of nickel (Ni) cations into, out of or within a cell, or between cells, by means of some agent such as a transporter or pore. (Gene Ontology, GO_0015675))
AZU1, CCR2, JAML, PECAM1, SIRPA (monocyte extravasation; The migration of a monocyte from the blood vessels into the surrounding tissue. (Gene Ontology, GO_0035696))
IFNG, IL1B, TNF (positive regulation of calcidiol 1-monooxygenase activity; Any process that increases the rate, frequency or extent of calcidiol 1-monooxygenase activity. Calcidiol 1-monooxygenase activity is the catalysis of the reaction: calcidiol + NADPH + H+ + O2 = calcitriol + NADP+ + H2O. (Gene Ontology, GO_0060559))
ALAS1, ALAS2, INHA, INHBA (hemoglobin biosynthetic process; The chemical reactions and pathways resulting in the formation of hemoglobin, an oxygen carrying, conjugated protein containing four heme groups and globin. (Gene Ontology, GO_0042541))
CEP120, DOCK7, HOOK3, PCM1 (interkinetic nuclear migration; The movement of the nucleus of the ventricular zone cell between the apical and the basal zone surfaces. Mitosis occurs when the nucleus is near the apical surface, that is, the lumen of the ventricle. (Gene Ontology, GO_0022027))
ACMSD, MACROH2A1 (regulation of NAD metabolic process)
SMPD1, SMPD2, SMPD3, SMPD4, SMPDL3A (sphingomyelin catabolic process; The chemical reactions and pathways resulting in the breakdown of sphingomyelin, N-acyl-4-sphingenyl-1-O-phosphorylcholine. (Gene Ontology, GO_0006685))
COL5A1, COL5A2, MESP1 (negative regulation of endodermal cell differentiation; Any process that stops, prevents or reduces the frequency, rate or extent of endodermal cell differentiation. (Gene Ontology, GO_1903225))

Collection: GO Biological Process Annotations 2025
